leukotriene B4 12-hydroxy dehydrogenase activity
Sus scrofa, Gene Ontology annotations

Catalysis of the reaction: leukotriene B4 + NADP+ = 12-oxo-leukotriene B4 + NADPH + H+.

Identifier: GO:0097257
Synonyms: leukotriene B4 12-hydroxydehydrogenase activity
Parent terms: is a oxidoreductase activity, acting on CH-OH group of donors
Aspect: molecular function
Evidence codes: IDA direct assay; IEA electronic annotation; TAS traceable author statement

Genes annotated directly (1):
- PTGR1 (prostaglandin reductase 1): enables, IDA PMID:8394361; IDA PMID:8576264; TAS; IEA
